# long-chain fatty acid binding

Organism: Xenopus tropicalis
Source: Gene Ontology annotations
Aspect: molecular function
Evidence codes: IBA biological aspect of ancestor

Binding to a long-chain fatty acid. A long-chain fatty acid has an aliphatic tail containing 13 to 22 carbons.

Genes annotated directly (2):
- fabp2 (fatty acid binding protein 2): enables, IBA
- fabp3 (fatty acid binding protein 3): enables, IBA

Identifier: GO:0036041
Synonyms: long chain fatty acid binding
Parent terms: is a fatty acid binding
